Organism: Homo sapiens
Source: Alliance of Genome Resources disease annotations
Evidence codes: IAGP association of genotype and phenotype

Associated genes (1):
- SYCP2 (synaptonemal complex protein 2): implicated, IAGP

Disease: spermatogenic failure 1
A spermatogenic failure that is characterized by autosomal recessive inheritance of spermatogenic failure resulting from meiotic defects.
Identifier: DOID:0070188
Synonyms: oligochiasmatic infertility; oligochiasmic infertility; oligosynaptic infertility; SPGF1
Parent terms: is a spermatogenic failure
